# IHF-DNA complex

Organism: Escherichia coli K-12
Source: Gene Ontology annotations
Aspect: cellular component
Evidence codes: IBA biological aspect of ancestor; IPI physical interaction

A protein-DNA complex containing IHF heterodimers (an alpha and a beta chain) bound to DNA. IHF binds to double-stranded DNA in a structure- and sequence-specific manner and bends the DNA into a nucleosome-like structure, the bacterial nucleoid.

Genes annotated directly (2):
- ihfB (integration host factor subunit beta): part of, IPI PMID:12842466; IBA
- ihfA (integration host factor subunit alpha): part of, IPI PMID:12842466; IBA

Identifier: GO:1990177
Synonyms: IHF complex; IHFa-IHFb-DNA complex
Parent terms: is a protein-DNA complex; is a DNA bending complex; part of bacterial nucleoid
